GO term: LRR domain binding
Species: Mus musculus
Database: Gene Ontology annotations
Description: Binding to a LRR domain (leucine rich repeats) of a protein.
Identifier: GO:0030275
Parent terms: is a protein domain specific binding
Child terms with annotated genes: leucine zipper domain binding (15)
Aspect: molecular function
Evidence codes: IEA electronic annotation; IPI physical interaction; ISO sequence orthology; ISS sequence or structural similarity

Genes annotated directly (2):
- Stk11 (serine/threonine kinase 11): enables, IPI with UniProtKB:Q8N1F8 PMID:11741830
- Zxdc (ZXD family zinc finger C): enables, ISS; IEA; ISO

Genes annotated directly: enables, ISO (5):
- Kras (Kras proto-oncogene, GTPase)
- Lrrfip2 (leucine rich repeat (in FLII) interacting protein 2)
- Ncam1 (neural cell adhesion molecule 1)
- Polr2j (polymerase (RNA) II (DNA directed) polypeptide J)
- Robo1 (roundabout guidance receptor 1)

Further genes annotated to more specific terms (15):
- Scn2a (sodium channel, voltage-gated, type II, alpha)
- Aatf (apoptosis antagonizing transcription factor)
- Pawr (pro-apoptotic WT1 regulator)
- Atf2 (activating transcription factor 2)
- Mrtfa (myocardin related transcription factor A)
- Dapk3 (death-associated protein kinase 3)
- Cdc5l (cell division cycle 5-like)
- Jdp2 (Jun dimerization protein 2)
- Ddit3 (DNA-damage inducible transcript 3)
- Nrl (neural retina leucine zipper gene)
- Atf4 (activating transcription factor 4)
- Crx (cone-rod homeobox)
- Cdc5lrt9 (cell division cycle 5 like, retrotransposed 9)
- Cdc5lrt8 (cell division cycle 5 like, retrotransposed 8)
- Pmf1 (polyamine-modulated factor 1)
